hypoxanthine phosphoribosyltransferase activity
Caenorhabditis elegans, Gene Ontology annotations

Catalysis of the reaction: IMP + diphosphate = hypoxanthine + 5-phospho-alpha-D-ribose 1-diphosphate.

Identifier: GO:0004422
Parent terms: is a purine phosphoribosyltransferase activity
Aspect: molecular function
Evidence codes: IBA biological aspect of ancestor; IEA electronic annotation

Genes annotated directly (1):
- hprt-1 (Hypoxanthine phosphoribosyltransferase): enables, IEA; IBA
